Organism: Escherichia coli K-12
Source: Gene Ontology annotations
Aspect: cellular component
Evidence codes: IPI physical interaction

Genes annotated directly (2):
- gltD: part of, IPI PMID:4565085
- gltB: part of, IPI PMID:4565085

GO term: glutamate synthase complex (NADPH)
A complex that possesses glutamate synthase (NADPH) activity.
Identifier: GO:0009342
Parent terms: is a glutamate synthase complex
